Disease: diffuse nonepidermolytic palmoplantar keratoderma
Species: Homo sapiens
Database: GenCC gene-disease validity submissions
Identifier: MONDO:0010962

Genes (1):
- KRT1 (keratin 1): strong (autosomal dominant, Genomics England PanelApp); supportive (autosomal dominant, Orphanet) PMID:29489036
